# cfa-miR-8866

Organism: Canis lupus familiaris
Source: miRDB v6.0
Method: targets predicted by MirTarget, scored from 50 to 100; a score above 80 is most likely real

Predicted targets, score 80 to 90 (37):
- ABCF2 (ATP binding cassette subfamily F member 2)
- ANKRD28 (ankyrin repeat domain 28)
- AP2B1 (adaptor related protein complex 2 subunit beta 1)
- ATOH8 (atonal bHLH transcription factor 8)
- BHLHE40 (basic helix-loop-helix family member e40)
- BMP4 (bone morphogenetic protein 4)
- CALU (calumenin)
- CCT8 (chaperonin containing TCP1 subunit 8)
- CLASP2 (cytoplasmic linker associated protein 2)
- KBTBD2 (kelch repeat and BTB domain containing 2)
- KLF3 (KLF transcription factor 3)
- LENG8 (leukocyte receptor cluster member 8)
- MAF1 (MAF1 homolog, negative regulator of RNA polymerase III)
- MAGI3 (membrane associated guanylate kinase, WW and PDZ domain containing 3)
- MAU2 (MAU2 sister chromatid cohesion factor)
- MFF (mitochondrial fission factor)
- MND1 (meiotic nuclear divisions 1)
- NRSN2 (neurensin 2)
- PRR15L (proline rich 15 like)
- ROS1 (ROS proto-oncogene 1, receptor tyrosine kinase)
- RPS6KA1 (ribosomal protein S6 kinase A1)
- SEMA3G (semaphorin 3G)
- SEPTIN6 (septin 6)
- SMG6 (SMG6 nonsense mediated mRNA decay factor)
- SNX21 (sorting nexin family member 21)
- SPCS1 (signal peptidase complex subunit 1)
- SPEF1 (sperm flagellar 1)
- SYT12 (synaptotagmin 12)
- TRIM27 (tripartite motif containing 27)
- TRIM66 (tripartite motif containing 66)
- TRIM9 (tripartite motif containing 9)
- TTC9 (tetratricopeptide repeat domain 9)
- UBE3B (ubiquitin protein ligase E3B)
- ZC3H18 (zinc finger CCCH-type containing 18)
- ZFP36 (ZFP36 ring finger protein)
- ZNF521 (zinc finger protein 521)
- ZNF609 (zinc finger protein 609)

Predicted targets, score 90 to 100 (13):
ATP1B3, CAST, CHRDL1, MBNL1, NLRC3, P3H2, PHF21A, RAB43, SLC2A10, SLC7A8, STK35, TNFRSF1A, TSG101

Transcript models since retired from RefSeq, score 80 or more (88):
- XM_014106646
- XM_539508
- XM_014106546
- XM_014117114
- XM_005617584
- XM_014114273
- XM_014114272
- XM_014118224
- XM_014108267
- XM_014121062
- XM_005640927
- XM_005628414
- XM_005621177
- XM_014118287
- XM_014122781
- XM_005618281
- XM_005634191
- XM_014115493
- XM_014121047
- XM_014106614
- XM_005634581
- XM_014106642
- XM_861130
- XM_014112373
- XM_856804
- XM_014116747
- XM_014116482
- XM_005634579
- XM_014122784
- XM_005632085
- XM_005634583
- XM_014112377
- XM_014121050
- XM_014112374
- XM_005637108
- XM_005634193
- XM_014116842
- XM_005628994
- XM_005623227
- XM_014121059
- XM_005634187
- XM_014118288
- XM_014115663
- XM_014121063
- XM_014108268
- XM_014112376
- XM_014108270
- XM_005634192
- XM_014116202
- XM_014121058
- XM_005628711
- XM_014121056
- XM_005635191
- XM_005635136
- XM_005628073
- XM_005634585
- XM_014112375
- XM_014116871
- XM_005617934
- XM_014112439
- XM_005634188
- XM_005631294
- XM_014119011
- XM_014112372
- XM_005628995
- XM_014119425
- XM_014121053
- XM_005634586
- XM_014121055
- XM_005634195
- XM_005634582
- XM_014115900
- XM_014114662
- XM_005634577
- XM_005634190
- XM_005634194
- XM_014122143
- XM_848173
- XM_014118283
- XM_014108269
- XM_014119145
- XM_014116843
- XM_005634584
- XM_014121061
- XM_014106613
- XM_005636716
- XM_005628074
- XM_014106612
